# Folate-Sensitive Neural Tube Defects

Organism: Homo sapiens
Source: Rat Genome Database disease ontology annotations
Evidence codes: EXP inferred from experiment; IAGP association of genotype and phenotype

Genes annotated directly (4):
- MTHFD1 (methylenetetrahydrofolate dehydrogenase, cyclohydrolase and formyltetrahydrofolate synthetase 1): EXP from CTD; IAGP from OMIM; IAGP from ClinVar PMID:25633902; 1 more
- MTHFR (methylenetetrahydrofolate reductase): EXP from CTD; IAGP from OMIM; IAGP from ClinVar PMID:10679944; 6 more
- MTR (5-methyltetrahydrofolate-homocysteine methyltransferase): EXP from CTD; IAGP from ClinVar PMID:25741868 | susceptibility, IAGP from OMIM
- MTRR (5-methyltetrahydrofolate-homocysteine methyltransferase reductase): EXP from CTD; IAGP from ClinVar PMID:15714522; IAGP from ClinVar PMID:25526710; 1 more | susceptibility, IAGP from OMIM

Identifier: DOID:9001989
Synonyms: folate-sensitive neural tube defect; NTDFS
Parent terms: is a anencephaly; is a neural tube defect
